Organism: Mus musculus
Source: Mouse Genome Informatics, Mammalian Phenotype annotations of single-gene genotypes

Genes whose perturbation gives this phenotype (19):
- Batf3 (basic leucine zipper transcription factor, ATF-like 3): Batf3<tm1Kmm>/Batf3<tm1Kmm> PMID:19008445
- Il2rb (interleukin 2 receptor, beta chain): Il2rb<tm1Mak>/Il2rb<tm1Mak> PMID:7770771
- Bcl6b (B cell CLL/lymphoma 6, member B): Bcl6b<tm1Dtf>/Bcl6b<tm1Dtf> PMID:15833813
- Il15 (interleukin 15): Il15<tm1Imx>/Il15<tm1Imx> PMID:16449532
- Card11 (caspase recruitment domain family, member 11): Card11<m1Btlr>/Card11<m1Btlr> PMID:19260764
- Tbx21 (T-box 21): Tbx21<tm1Glm>/Tbx21<tm1Glm> PMID:20713880
- Ets1 (Ets proto-oncogene 1, transcription factor): Ets1<tm1.1Dds>/Ets1<tm1.1Dds> PMID:17339335; Ets1<tm1.1Dds>/Ets1<+> PMID:17339335
- Psmb11 (proteasome (prosome, macropain) subunit, beta type, 11): Psmb11<tm1(Psmb8)Khog>/Psmb11<tm1(Psmb8)Khog> PMID:23569244
- Myc (Myc proto-oncogene, bHLH transcription factor): Myc<tm1Atp>/Myc<+> PMID:16449532
- Il7r (interleukin 7 receptor): Il7r<tm1Abra>/Il7r<tm1Abra> PMID:17325202
- Rras2 (RAS oncogene related 2): Rras2<Gt(OST361011)Lex>/Rras2<Gt(OST361011)Lex> PMID:19561613; Rras2<Gt(OST361011)Lex>/Rras2<+> PMID:19561613
- Bcl2l1 (BCL2-like 1): Bcl2l1<tm1Cant>/Bcl2l1<tm1Cant> PMID:12093873
- Coro1a (coronin, actin binding protein 1A): Coro1a<tm1Achn>/Coro1a<tm1Achn> PMID:16902139
- Nfkb1 (nuclear factor of kappa light polypeptide gene enhancer in B cells 1, p105): Nfkb1<tm1Sley>/Nfkb1<tm1Sley> PMID:19060899
- Ptprc (protein tyrosine phosphatase receptor type C): Ptprc<m2Btlr>/Ptprc<m2Btlr>
- Il15ra (interleukin 15 receptor, alpha chain): Il15ra<tm1Ama>/Il15ra<tm1Ama> PMID:18796634; Il15ra<tm1Wjl>/Il15ra<tm1Wjl> PMID:18796634; Il15ra<tm1.1Nsl>/Il15ra<tm1.1Nsl> PMID:11777964
- Samd3 (sterile alpha motif domain containing 3): Samd3<tm1.1(HBEGF)Wfkr>/Samd3<+> PMID:34626120
- Tnfsf13b (tumor necrosis factor (ligand) superfamily, member 13b): Tnfsf13b<tm1Cleg>/Tnfsf13b<tm1Cleg> PMID:11520463
- Eomes (eomesodermin): Eomes<tm1Apr>/Eomes<+> PMID:16273099

Further genes annotated to more specific terms (39):
Nfkb2, Bach2, Myd88, Bahd1, Ebf1, Prkdc, Siglecg, Themis, Gmds, Elmo1, Nlrp1a, Nckap1l, Traf3ip3, Tap2, Irf5, Nek8, Ncr1, Tmem127, Bcl3, Cd44, Slc1a5, Stat2, Itk, Klhl6, Zfp335,
Serpina3g, Rel, Agk, Cog6, Il27, Ppp3cb, Nfkbia, Dph6, Ikbkb, Clpp, Diaph1, Dcaf15, Hbs1l, Tap1

Phenotype: decreased memory T cell number
reduction in the number of distinctly differentiated long-lived T cells that have the phenotype CD45RO-positive and CD127-positive
Identifier: MP:0008050
Synonyms: decreased memory T lymphocyte number; decreased memory T-cell number; decreased memory T-lymphocyte number; reduced memory T cell number; reduced memory T lymphocyte number; reduced memory T-cell number
Parent terms: is a decreased T cell number; is a abnormal memory T cell number
Child terms with annotated genes: decreased CD4-positive, alpha-beta memory T cell number (18); decreased CD8-positive, alpha-beta memory T cell number (32)
